Cancer pagurus: curated Gene Ontology annotations
Source: UniProt-GOA
Evidence codes: IDA direct assay; TAS traceable author statement

oxygen transport (biological process, GO:0015671)
- P83175 (Hemocyanin subunit B): involved in, TAS PMID:2620501
- P83174 (Hemocyanin subunit 1): involved in, TAS PMID:2620501

oxygen carrier activity (molecular function, GO:0005344)
- P83175: enables, IDA PMID:2620501
- P83174: enables, IDA PMID:2620501
